# Osteocyte, Blood vessel

Organism: Mus musculus
Source: CellMarker 2.0
Tissue: Blood vessel
Condition: normal

Marker genes (3):
- Msx2 (msh homeobox 2): experiment (PMID 34870453)
- Bmp2 (bone morphogenetic protein 2): experiment (PMID 34870453)
- Runx2 (runt related transcription factor 2): experiment (PMID 34870453)

Cell Ontology: CL:0000137
Papers: Unspliced XBP1 Counteracts β-Catenin to Inhibit Vascular Calcification. Circulation research 2021 (PMID 34870453)
